PQR
Caenorhabditis elegans, Alliance of Genome Resources curated wild-type expression

Neuron class of one sensory neuron, basal body, not part of a sensillum, projects into preanal gangion.

Identifier: WBbt:0004096
Parent terms: is a lumbar left ganglion neuron; is a lumbar right ganglion neuron; is a ciliated neuron; is a oxygen sensory neuron
Child terms with annotated genes: QL.ap nucleus (2)

Genes expressed here (102):
- ace-3 (Carboxylic ester hydrolase): (Nematoda Life Stage, in situ reporter) PMID:12911746
- ahr-1 (Aryl hydrocarbon receptor protein 1): (Nematoda Life Stage, in situ reporter) PMID:15136141
- ani-1 (Anillin-like protein 1): (Nematoda Life Stage, in situ reporter) PMID:25843030
- arcp-1 (ANK_REP_REGION domain-containing protein): (Nematoda Life Stage, in situ reporter) PMID:31757604
- arl-13 (ADP-ribosylation factor-like protein 13B): (Nematoda Life Stage, in situ reporter) PMID:15314642
- arrd-4 (Arrestin C-terminal-like domain-containing protein): (Nematoda Life Stage, in situ reporter) PMID:33378642
- catp-8 (putative manganese-transporting ATPase catp-8): (Nematoda Life Stage, expression assay) PMID:34706230
- ceh-100 (Homeobox domain-containing protein): (L4 larva Ce, expression assay) PMID:32814896
- ceh-13 (Homeobox protein ceh-13): (Nematoda Life Stage, in situ reporter) PMID:12812794
- ceh-20 (Homeobox protein ceh-20): (L4 larva Ce, expression assay) PMID:32814896
- ceh-21 (Homeobox protein ceh-21): (L4 larva Ce, in situ reporter) PMID:32814896
- ceh-30 (Homeobox protein ceh-30): (L4 larva Ce, in situ reporter) PMID:32814896
- ceh-38 (Homeobox protein ceh-38;One cut domain family member): (L4 larva Ce, in situ reporter) PMID:32814896
- ceh-39 (Homeobox protein ceh-39): (L4 larva Ce, in situ reporter) PMID:32814896
- ceh-41 (Homeobox domain-containing protein): (L4 larva Ce, in situ reporter) PMID:32814896
- ceh-44 (Homeobox protein cut-like ceh-44): (L4 larva Ce, expression assay) PMID:32814896
- ceh-48 (One cut domain family member): (L4 larva Ce, in situ reporter) PMID:32814896
- ceh-58 (Homeobox domain-containing protein): (L4 larva Ce, expression assay) PMID:32814896
- ceh-74 (Homeobox domain-containing protein): (L4 larva Ce, in situ reporter) PMID:32814896
- ceh-82 (Homeobox domain-containing protein): (L4 larva Ce, in situ reporter) PMID:32814896
- ceh-88 (Homeobox domain-containing protein): (L4 larva Ce, in situ reporter) PMID:32814896
- ceh-89 (Homeodomain-only protein): (L4 larva Ce, expression assay) PMID:32814896
- ceh-9 (Homeobox protein ceh-9): (L4 larva Ce, in situ reporter) PMID:32814896
- che-2 (WD_REPEATS_REGION domain-containing protein): (Nematoda Life Stage, in situ reporter) PMID:10518500
- che-3 (Cytoplasmic dynein 2 heavy chain 1): (Nematoda Life Stage, in situ reporter) PMID:10790327
- cor-1 (Coronin-like protein cor-1): (Nematoda Life Stage, in situ reporter) PMID:23784779
- cst-1 (Serine/threonine-protein kinase cst-1 37kDa subunit): (Nematoda Life Stage, in situ reporter) PMID:28011581
- cst-2 (Serine/threonine-protein kinase cst-1): (Nematoda Life Stage, in situ reporter) PMID:28011581
- daf-25 (Dauer abnormal formation protein 25): (Nematoda Life Stage, in situ reporter) PMID:21124868
- daf-28 (uncharacterized protein): (Nematoda Life Stage, in situ reporter) PMID:12654727
- del-4 (Amiloride-sensitive sodium channel): (Nematoda Life Stage, in situ reporter) PMID:29301909
- dkf-2 (Serine/threonine-protein kinase dkf-2): (Nematoda Life Stage, in situ reporter) PMID:19671928
- dop-4 (Dopamine receptor 4): (Nematoda Life Stage, in situ reporter) PMID:16001968
- dyf-11 (TRAF3-interacting protein 1): (Nematoda Life Stage, in situ reporter) PMID:18245347
- dyf-2 (WD repeat-containing protein dyf-2): (Nematoda Life Stage, in situ reporter) PMID:16957054
- eat-4 (Major facilitator superfamily (MFS) profile domain-containing protein;putative vesicular glutamate transporter eat-4): (Nematoda Life Stage, in situ reporter) PMID:33378642; (Nematoda Life Stage, in situ reporter) PMID:24243022
- egl-13 (HMG box domain-containing protein;Transcription factor egl-13): (Nematoda Life Stage, in situ reporter) PMID:23946438; (Nematoda Life Stage, in situ reporter) PMID:23671427
- egl-2 (Potassium voltage-gated channel protein eag): (Nematoda Life Stage, in situ reporter) PMID:10559392
- egl-4 (cGMP-dependent protein kinase;cGMP-dependent protein kinase egl-4): (Nematoda Life Stage, in situ reporter) PMID:11181837
- eol-1 (Decapping nuclease): (Nematoda Life Stage, in situ reporter) PMID:25274815
- eppl-1 (Ethanolamine-phosphate phospho-lyase homolog 1): (Nematoda Life Stage, in situ reporter) PMID:29301909
- exc-7 (RRM domain-containing protein): (newly molted young adult hermaphrodite Ce, expression assay) PMID:32550450
- flp-10 (FMRF-Like Peptide): (Nematoda Life Stage, in situ reporter) PMID:15236235
- flp-19 (WANQVRF-amide): (Nematoda Life Stage, in situ reporter) PMID:33378642
- flp-3 (TPLGTMRF-amide): (Nematoda Life Stage, in situ reporter) PMID:33378642; (Nematoda Life Stage, in situ reporter) PMID:15236235
- gcy-25 (Receptor-type guanylate cyclase gcy-25): (Nematoda Life Stage, in situ reporter) PMID:33378642; (Nematoda Life Stage, in situ reporter) PMID:16547101
- gcy-32 (Soluble guanylate cyclase gcy-32): (Nematoda Life Stage, in situ reporter) PMID:9096403
- gcy-33 (Soluble guanylate cyclase gcy-33;guanylate cyclase): (Nematoda Life Stage, in situ reporter) PMID:19323996
- gcy-34 (Soluble guanylate cyclase gcy-34): (Nematoda Life Stage, in situ reporter) PMID:15220933
- gcy-35 (Guanylate cyclase domain-containing protein;Soluble guanylate cyclase gcy-35): (Nematoda Life Stage, in situ reporter) PMID:33378642; (Nematoda Life Stage, in situ reporter) PMID:15220933; 1 more
- gcy-36 (Soluble guanylate cyclase gcy-36): (Nematoda Life Stage, in situ reporter) PMID:15220933; (Nematoda Life Stage, in situ reporter) PMID:33378642; 1 more
- gcy-37 (Soluble guanylate cyclase gcy-37): (Nematoda Life Stage, in situ reporter) PMID:15220933
- glb-5 (Globin domain-containing protein): (Nematoda Life Stage, in situ reporter) PMID:19285466
- glr-1 (Glutamate receptor 1): (Nematoda Life Stage, in situ reporter) PMID:33378642
- gpa-8 (Guanine nucleotide-binding protein alpha-8 subunit): (Nematoda Life Stage, in situ reporter) PMID:10192394
- grdn-1 (Girdin homolog): (Nematoda Life Stage, in situ reporter) PMID:33460640
- hlh-29 (BHLH domain-containing protein): (Nematoda Life Stage, in situ reporter) PMID:17258327
- lad-2 (Ig-like domain-containing protein;Neuroglian): (Nematoda Life Stage, in situ reporter) PMID:33378642
- lim-7 (LIM/homeobox protein lim-7): (L4 larva Ce, in situ reporter) PMID:32814896
- lin-14 (Protein lin-14): (Nematoda Life Stage, in situ reporter) PMID:22692424
- lin-17 (Frizzled-4): (Nematoda Life Stage, in situ reporter) PMID:21949641
- lin-32 (Protein lin-32): (Nematoda Life Stage, in situ reporter) PMID:24589937
- lin-4 (ncRNA): (Nematoda Life Stage, in situ reporter) PMID:22692424
- lin-41 (Protein lin-41): (Nematoda Life Stage, expression assay) PMID:35622497
- mab-21 (Protein male abnormal 21): (Nematoda Life Stage, in situ reporter) PMID:11500979
- mab-5 (Homeobox protein mab-5): (Nematoda Life Stage, in situ reporter) PMID:35226663; (L4 larva Ce, in situ reporter) PMID:32814896
- mab-7 (Protein male abnormal 7): (Nematoda Life Stage, in situ reporter) PMID:17959165
- malt-1 (Mucosa-associated lymphoid tissue lymphoma translocation protein 1): (Nematoda Life Stage, in situ reporter) PMID:32350248
- mapk-15 (Mitogen-activated protein kinase 15): (Nematoda Life Stage, in situ reporter) PMID:29301909; (Nematoda Life Stage, in situ reporter) PMID:28745435
- mnm-2 (Zinc finger protein mnm-2): (Nematoda Life Stage, in situ reporter) PMID:17916347
- ncx-5 (Sodium/calcium exchanger membrane region domain-containing protein): (Nematoda Life Stage, in situ reporter) PMID:23893482
- nekl-1 (non-specific serine/threonine protein kinase): (Nematoda Life Stage, in situ reporter) PMID:26908619
- nekl-4 (Serine/threonine-protein kinase D1044.8): (Nematoda Life Stage, expression assay) PMID:33064774; (Nematoda Life Stage, in situ reporter) PMID:33064774
- nlp-3 (Neuropeptide-Like Protein): (Nematoda Life Stage, in situ reporter) PMID:30677018
- nphp-2 (ANK_REP_REGION domain-containing protein): (Nematoda Life Stage, in situ reporter) PMID:22393243
- npr-1 (Neuropeptide receptor npr-1): (Nematoda Life Stage, in situ reporter) PMID:12410311
- npr-17 (putative G-protein coupled receptor C06G4.5): (Nematoda Life Stage, in situ reporter) PMID:20534837
- npr-4 (G-protein coupled receptors family 1 profile domain-containing protein): (Nematoda Life Stage, in situ reporter) PMID:19356718
- nsy-7 (Transcription factor nsy-7): (L4 larva Ce, in situ reporter) PMID:32814896
- osm-6 (Intraflagellar transport protein 52 C-terminal domain-containing protein): (Nematoda Life Stage, in situ reporter) PMID:9475731; (Nematoda Life Stage, in situ reporter) PMID:30254025
- pdf-1 (Pigment dispersing factor homolog pdf-1): (Nematoda Life Stage, in situ reporter) PMID:19686386
- pdf-2 (Pigment dispersing factor homolog pdf-2): (Nematoda Life Stage, in situ reporter) PMID:19686386
- pdfr-1 (Calcitonin receptor-like protein 1): (Nematoda Life Stage, in situ reporter) PMID:23143519
- pdl-1 (Phosphodiesterase delta-like protein): (Nematoda Life Stage, in situ reporter) PMID:25505325
- pitp-1 (DDHD domain-containing protein): (Nematoda Life Stage, in situ reporter) PMID:33368638
- rabs-5 (FYVE-type domain-containing protein): (Nematoda Life Stage, in situ reporter) PMID:29572244
- sng-1 (Synaptogyrin homolog 1): (Nematoda Life Stage, in situ reporter) PMID:21689733
- soem-1 (Protein soem-1): (Nematoda Life Stage, expression assay) PMID:27780040
- sra-23 (Serpentine receptor class alpha-23): (Nematoda Life Stage, in situ reporter) PMID:29293491
- sra-28 (Serpentine receptor class alpha-28): (Nematoda Life Stage, in situ reporter) PMID:29293491
- srg-14 (Serpentine receptor class gamma-14): (Nematoda Life Stage, in situ reporter) PMID:29293491
- srg-25 (Serpentine receptor class gamma): (Nematoda Life Stage, in situ reporter) PMID:29293491
- srh-11 (Serpentine Receptor, class H): (Nematoda Life Stage, in situ reporter) PMID:29293491
- sri-12 (G protein-coupled receptor): (Nematoda Life Stage, in situ reporter) PMID:29293491
- tax-2 (Cyclic nucleotide-binding domain-containing protein): (Nematoda Life Stage, in situ reporter) PMID:8893026; (Nematoda Life Stage, in situ reporter) PMID:33378642
- tba-9 (Tubulin alpha chain): (Nematoda Life Stage, in situ reporter) PMID:20421600
- tbb-4 (Tubulin beta-4 chain): (Nematoda Life Stage, in situ reporter) PMID:20421600
- tmc-1 (Transmembrane channel-like protein 1): (Nematoda Life Stage, in situ reporter) PMID:23364694
- toe-2 (Target of ERK kinase mpk-1): (Nematoda Life Stage, in situ reporter) PMID:24961802
- unc-62 (Homeobox protein unc-62): (L4 larva Ce, in situ reporter) PMID:32814896
- unc-86 (Transcription factor unc-86): (Nematoda Life Stage, in situ reporter) PMID:33378642; (L4 larva Ce, expression assay) PMID:32814896; 1 more
- zfh-2 (Zinc Finger and Homeobox;Zinc finger homeobox protein 4;Zinc finger protein): (L4 larva Ce, expression assay) PMID:32814896

Further genes annotated to more specific terms (1):
- egl-46 (Transcription factor egl-46)
